# response to nitric oxide

Organism: Homo sapiens
Source: Harmonizome dataset GO Biological Process Annotations 2023
Set type: biological process
Association: gene-biological process associations from curated gene annotations
Measurement: association by literature curation

Any process that results in a change in state or activity of a cell or an organism (in terms of movement, secretion, enzyme production, gene expression, etc.) as a result of a nitric oxide stimulus. (Gene Ontology, GO_0071731)

Genes (12):
- CCR7 (C-C motif chemokine receptor 7)
- CDK2 (cyclin dependent kinase 2)
- GUCY1B1 (guanylate cyclase 1 soluble subunit beta 1)
- AQP1 (aquaporin 1 (Colton blood group))
- KCNC2 (potassium voltage-gated channel subfamily C member 2)
- DPEP1 (dipeptidase 1)
- TXN (thioredoxin)
- FOXO1 (forkhead box O1)
- EGLN1 (egl-9 family hypoxia inducible factor 1)
- MMP3 (matrix metallopeptidase 3)
- MTR (5-methyltetrahydrofolate-homocysteine methyltransferase)
- CCL19 (C-C motif chemokine ligand 19)

Link: http://amigo.geneontology.org/amigo/term/GO_0071731
